Organism: Homo sapiens
Source: Enrichr library Rummagene signatures
Set type: gene sets mined from supplementary tables of open-access papers
Resource: https://rummagene.com/

Labelled up (25):
CCL18 CCL3 CCL3L1 CCL3L3 CCL8 CCNA1 CXCL10 CXCL11 CXCL9 IFIT1 IFIT1B IFIT3 IFNG IL15RA IL1RN IL6 IRF7 ISG15 ISG20 MX1 MX2 STAT1 STAT2 TAP1 TNFSF10

Set: PMC1483835-1471-2377-6-18-S7.xls-表1-1 Up-Unnamed 2
Study: PMC1483835
